Compound: FUMARPROTOCETRARIC ACID
Species: Homo sapiens
Database: DGIdb

Targets (12):
- KAT2A (lysine acetyltransferase 2A): DTC
- ALDH1A1 (aldehyde dehydrogenase 1 family member A1): DTC
- CBFB (core-binding factor subunit beta): DTC
- RUNX1 (RUNX family transcription factor 1): DTC
- THRB (thyroid hormone receptor beta): DTC
- TDP1 (tyrosyl-DNA phosphodiesterase 1): DTC
- POLK (DNA polymerase kappa): DTC
- APEX1 (apurinic/apyrimidinic endodeoxyribonuclease 1): DTC
- MAPT (microtubule associated protein tau): DTC
- RECQL (RecQ like helicase): DTC
- HPGD (15-hydroxyprostaglandin dehydrogenase): DTC
- VDR (vitamin D receptor): DTC
